# mitochondrial complex III deficiency nuclear type 1

Organism: Homo sapiens
Source: GenCC gene-disease validity submissions

Genes (1):
- BCS1L (BCS1 ubiquinol-cytochrome c reductase complex chaperone): strong (autosomal recessive, Ambry Genetics); strong (autosomal recessive, Labcorp Genetics (formerly Invitae)) PMID:11528392 PMID:12215968; strong (autosomal recessive, PanelApp Australia) PMID:17314340 PMID:24172246; definitive (autosomal recessive, Natera)

Identifier: MONDO:0007415
